Organism: Homo sapiens
Source: Human Phenotype Ontology gene annotations

Genes with this phenotype in their diseases (17):
- CDC45 (cell division cycle 45): Meier-Gorlin syndrome 7 (OMIM:617063, 1/15); Ear-patella-short stature syndrome (ORPHA:2554, occasional)
- CDC6 (cell division cycle 6): Ear-patella-short stature syndrome (ORPHA:2554, occasional)
- CDT1 (chromatin licensing and DNA replication factor 1): Ear-patella-short stature syndrome (ORPHA:2554, occasional)
- DYRK1A (dual specificity tyrosine phosphorylation regulated kinase 1A): DYRK1A-related intellectual disability syndrome due to 21q22.13q22.2 microdeletion (ORPHA:268261, very rare)
- ESR1 (estrogen receptor 1): estrogen resistance syndrome (OMIM:615363, 1/1)
- GMNN (geminin DNA replication inhibitor): Ear-patella-short stature syndrome (ORPHA:2554, occasional)
- IKBKG (inhibitor of nuclear factor kappa B kinase regulatory subunit gamma): incontinentia pigmenti (OMIM:308300)
- KCTD1 (potassium channel tetramerization domain containing 1): scalp-ear-nipple syndrome (OMIM:181270); Scalp-ear-nipple syndrome (ORPHA:2036, very frequent)
- LMNA (lamin A/C): Mandibuloacral dysplasia with type A lipodystrophy (ORPHA:90153, occasional)
- ORC1 (origin recognition complex subunit 1): Ear-patella-short stature syndrome (ORPHA:2554, occasional)
- ORC4 (origin recognition complex subunit 4): Ear-patella-short stature syndrome (ORPHA:2554, occasional)
- ORC6 (origin recognition complex subunit 6): Ear-patella-short stature syndrome (ORPHA:2554, occasional)
- PLXND1 (plexin D1): Moebius syndrome (ORPHA:570, occasional)
- REV3L (REV3 like, DNA directed polymerase zeta catalytic subunit): Moebius syndrome (ORPHA:570, occasional)
- TBX3 (T-box transcription factor 3): Ulnar-mammary syndrome (ORPHA:3138, occasional)
- TP63 (tumor protein p63): Limb-mammary syndrome (ORPHA:69085, frequent)
- TWIST2 (twist family bHLH transcription factor 2): Barber-Say syndrome (ORPHA:1231, frequent)

Phenotype: Breast aplasia
Failure to develop and congenital absence of the breast.
Identifier: HP:0100783
Synonyms: Absent breast; Congenital absence of breast; Mammary gland aplasia
Parent terms: is a Aplasia/Hypoplasia of the breasts
